Organism: Homo sapiens
Source: ChEA3 tissue library, prostate
Content: genes co-expressed with the factor in samples of this tissue

Co-expressed genes (300):
MS4A3, PRSS57, MPO, AHSP, ELANE, CTSG, PRTN3, SOST, MMP8, AZU1, HBD, CLC, EPX, PRG3, PRG2, DIPK1C, IFITM5, CHAD, HBM, PHEX, CEBPE, HBA2, SP7, ALAS2, HBA1,
BPI, IGHV3-53, IGHV3-43, IGLV5-37, RNASE3, DMP1, COL11A2, DOK5, OMD, IGHV3-71, IGHV3-54, WIF1, RFC5P1, KRTAP22-1, IGHV1-58, CFTRP2, IGHV6-1, IRX6, IGHV1-69-2, PRSS35, PGLYRP1, IGLV4-60, IGHV1-67, IGKV2D-24, AC099799.1,
RNASE2, CLEC11A, IGHV1-2, GDF10, IGKV3-15, IGLVIV-65, RP11-1166P10.8, MEPE, LRP4, IGLL1, PHOSPHO1, IGHV1-46, COX6A2, IGHV3-21, IGHV1OR15-4, RP11-361C13.1, CDH15, IGKV2D-40, RP11-294C11.5, HEMGN, RP11-151M7.1, RBM22P12, RP4-801G22.2, TMEM119, ENPP2,
AGTR2, KLF1, IGHV4-61, EXOGP1, CYCSP53, IGLJ3, IGKV3-7, SLC8A3, CH17-212P11.5, IGHJ3, AC008984.6, IGHV1OR15-9, IGHJ2, IGLV3-29, GRP, SLC4A1, IGHV3-7, IGLV1-36, CXCL12, FCN1, RP11-415H23.4, IGKJ3, IGHV3-33, PDGFD, HSPB2,
IGHV1-45, CCN4, IGKV2-4, IGHV3-19, ENPEP, RP5-1168A5.1, RP11-616M22.9, PGAM1P13, CST7, SCN4A, CEACAM8, PTPRD, HBB, ELOBP3, APOE, LSP1, CIMIP2B, CH17-212P11.4, EPB42, FAM20A, IGHV1-69, ADAMTS10, CYGB, NCAM1, IGKV2-28,
OR1D5, TMEM114, ENPP1, IGHV3-20, IGHJ5, MYL4, IGKV3-11, SEPTIN4, TSPAN11, IGHV3-63, WNT2, CA1, IGKV4-1, RP11-812E19.9, IGHV2-5, DEFA1B, FOXS1, MEGF10, IGHV2-26, CD4, GAPDHP17, IGLV4-69, CD5L, CYCSP30, OR4K14,
IGKV3-20, CEACAM4, DEFA3, C1QTNF1, ACP5, IGHV1-18, SATB2, RP11-16F15.4, VCAM1, IGLV3-25, DLX5, IGLV2-5, SCARA3, PGF, IGLV3-1, IBSP, LYZ, RP4-551E13.2, RP11-267M23.5, IGLV2-14, PIP5K1P2, RP11-686D22.2, IGKJ4, ARHGEF6, OR4K2,
IGHV3-6, IGHG4, COLEC12, HLA-DQA2, IGHV7-27, IGHV4-55, RP3-428A13.1, RPL34P17, RP11-989E6.1, RP11-224P11.1, SERPINF1, RP4-590F24.1, ITGB3, IGHV1OR15-2, USP17L5, SEMA6D, CH17-60O17.5, IGHV2-70, GATA1, NAPSB, FRG2FP, RP11-7F18.1, IGHV4-34, PCDH20, RP11-795A2.2,
SRPX, TERF1P2, IGHV3-30, MC4R, RP11-261B23.2, IGHV3-11, AC018755.18, RP11-813N20.2, AC073135.3, IGHV3-41, ELOCP5, LGR6, RP11-403N16.5, GGT5, TMTC1, RP11-213G2.5, IGKV1-5, FGF1, SYT12, GMFG, AC009965.1, MLECP1, NFE2, COPZ2, SOX3,
WNT1, AC007568.1, TRAV8-1, PTPRZ1, OR7A15P, IGHV3-15, MRE11P1, SVEP1, LCN9, BTF3P14, HMGB3P13, TRAK2, HEY2, IGHA1, IGHV3-23, IGKV6D-41, IGKV1OR22-5, PCOLCE, MTCO3P20, CD36, SOX18, TMEM204, OR6Y1, SQSTM1P1, IGKV2-26,
KIR3DS1, IGHM, MMP9, RP11-241I20.5, ADAP1, IGLC5, IGHV4-4, APLNR, KCNMB1, SSTR4, CBLL2, OR4A18P, GLDN, FFAR3, CFD, ANKRD26P2, WI2-88277B6.1, APOL5, RP11-158O16.1, ITGB2, OR5D13, IGLJ1, TRAV25, CD200, HSPB2-C11orf52,
LTK, PCDH18, RP1-241P17.7, INPP4A, IGHV1OR16-1, OR5J1P, IGLV3-27, AC233755.2, NPVF, LRRC15, IGHV3-74, IGKV1-33, LEPR, DNASE1L3, TRIM60P19, IGLV3-19, SUN5, LPL, DEFA4, MDFIC, OR6C7P, CBX3P8, IGHV3-13, RPL39P34, SPATA31D2P

Transcription factor: NEUROD6 (neuronal differentiation 6)
